Phenotype: abnormal gland morphology
Species: Mus musculus
Database: Mouse Genome Informatics, Mammalian Phenotype annotations of single-gene genotypes
Description: any structural anomaly of an organ that functions as a secretory or excretory organ
Identifier: MP:0002163
Synonyms: abnormal glands morphology
Parent terms: is a endocrine/exocrine gland phenotype
Child terms with annotated genes: abnormal sex gland morphology (1517); abnormal pancreas morphology (347); abnormal bile duct morphology (62); abnormal gallbladder morphology (74); increased gland tumor incidence (145); decreased gland tumor incidence (1); abnormal exocrine gland morphology (854); abnormal endocrine gland morphology (1168); abnormal gland development (235)
Further genes annotated only to more specific terms: 2751

Genes whose perturbation gives this phenotype (11):
- Kiss1 (KiSS-1 metastasis-suppressor): Kiss1<tm1Coll>/Kiss1<tm1Coll> PMID:17563351
- E2f1 (E2F transcription factor 1): E2f1<tm1Njd>/E2f1<tm1Njd> PMID:15124020
- Gal (galanin and GMAP prepropeptide): Gal<tm1Wyn>/Gal<tm1Wyn> PMID:9770544
- Tfcp2l1 (transcription factor CP2-like 1): Tfcp2l1<Gt(pLSABetageo)1Sjt>/Tfcp2l1<Gt(pLSABetageo)1Sjt> PMID:17079272
- Scg5 (secretogranin V): Scg5<tm1Led>/Scg5<tm1Led> PMID:10089884
- Hoxa1 (homeobox A1): Hoxa1<tm3.1Mrc>/Hoxa1<tm3.1Mrc> PMID:21940751
- Ccl21a (C-C motif chemokine ligand 21 (serine)): plt/plt PMID:16473829
- Gsx1 (GS homeobox 1): Gsx1<tm1Ssp>/Gsx1<tm1Ssp> PMID:8631293
- Cdkn1c (cyclin dependent kinase inhibitor 1C): Cdkn1c<tm1Kat>/Cdkn1c<tm1Kat> PMID:10731669
- Fas (Fas cell surface death receptor): Fas<lpr>/Fas<lpr> PMID:8163351
- Cftr (CF transmembrane conductance regulator): Cftr<tm1Unc>/Cftr<tm1Unc> PMID:1380723; Cftr<tm1Bay>/Cftr<tm1Bay> PMID:7505691
